12874079-Table3b
Homo sapiens, Harmonizome dataset GeneSigDB Published Gene Signatures

Study: PMID:12874079
Link: http://genesigdb.org/genesigdb/signaturedetail.jsp?signatureId=12874079-Table3b
Set type: PubMedID
Association: gene-PubMedID associations by PubMedID of publication reporting gene signature
Measurement: association by data aggregation

Genes (37):
PVR, DHRS3, SLC67A1-AS, INPP4A, EPHA2, ITPR2, SERPINH1, EMP1, PTPRC, DUSP5, MGST2, CD8A, BTNL3, PCDH1, ITGB4, HS3ST1, PFN2, CH25H, TPBG, ITGA3, ITPR3, DUSP1, TFRC, TGFBI, ENPP2,
PKMYT1, ZNF185, AURKB, TK1, MAL, SELENBP1, SLC39A6, ITGA6, MET, LDLR, RND3, LILRB1
